Set: deoxyribonuclease activity (GO:0004536)
Species: Drosophila melanogaster
Database: FlyEnrichr library GO Molecular Function 2018
Set type: genes annotated to a Gene Ontology molecular function

Genes (9):
EndoG, spn-D, Gen, spn-A, Sid, slx1, CG6171, Drep4, DNaseII
